# purine-nucleoside phosphorylase activity

Organism: Pseudomonas aeruginosa PAO1
Source: Gene Ontology annotations
Aspect: molecular function
Evidence codes: IBA biological aspect of ancestor; IEA electronic annotation

Catalysis of the reaction: purine nucleoside + phosphate = purine + alpha-D-ribose 1-phosphate.

Genes annotated directly (1):
- PA1574 (hypothetical protein): enables, IEA; IBA

Further genes annotated to more specific terms (3):
PA3004 PA1469 PA4543

Identifier: GO:0004731
Parent terms: is a pentosyltransferase activity
Child terms with annotated genes: S-methyl-5-thioadenosine phosphorylase activity (3); guanosine phosphorylase activity (1)
